ubiquitin recycling (GO:0010992)
Mus musculus, miEAA, GO Annotations indirect mature

microRNAs (9):
- mmu-miR-25-3p
- mmu-miR-182-5p
- mmu-miR-30e-5p
- mmu-miR-335-3p
- mmu-miR-27a-3p
- mmu-miR-136-5p
- mmu-miR-223-3p
- mmu-miR-297a-5p
- mmu-miR-324-3p
